Organism: Xenopus laevis
Source: Alliance of Genome Resources disease annotations
Evidence codes: IEA electronic annotation

Associated genes (2):
- sass6.2.L (SAS-6 centriolar assembly protein L homeolog): implicated via orthology, IEA based on SASS6 (Hsa)
- sass6.L (spindle assembly 6 homolog L homeolog): implicated via orthology, IEA based on SASS6 (Hsa)

Disease: primary autosomal recessive microcephaly 14
A primary autosomal recessive microcephaly that has material basis in homozygous or compound heterozygous mutation in the SASS6 gene on chromosome 1p21.
Identifier: DOID:0070279
Synonyms: MCPH14; SASS6-RELATED CONDITION
Parent terms: is a autosomal recessive primary microcephaly
